# Pre-microglia P2 5 Matcovitch-Natan Et Al. 2016

Organism: Homo sapiens
Source: Enrichr library MAGNET 2023
Set type: genes differentially expressed in disease samples or models against controls
Resource: https://magnet-winterlab.herokuapp.com/

Genes (312):
ZMYM3, CLK3, CNPY3, CKLF, ARSB, SLC38A12, MFGE8, KMT2B, CHD3, EPN1, SNN, R3HDM2, SFXN3, CACNA1D, DUSP2, SETD5, LTBR, SRD5A3, PTMS, HUWE1, USP21, SP1, MAP1S, UGT1A10, CCNL1,
CTIF, CYB561A3, DDX55, SMO, MAN1C1, PNPLA7, LY9, LEMD2, XIAP, QSOX1, ORAI1, EMC10, BAZ2B, IP6K1, PPP1R9B, ZFP90, NCS1, MAN2B1, PIP4K2C, TTI1, SMARCA2, SLC25A23, SZT2, BTBD9, LRP10,
SDK1, PLOD3, SCNM1, LGMN, CTU2, ELMO1, UGT1A5, LACC1, ESYT1, GTPBP1, DENND5A, MPI, PDE1B, LDB1, UBC, GIT1, SNTA1, RXRB, CLPTM1, NAGLU, MPEG1, TRIM47, MCOLN1, CD86, LOXL3,
ZDHHC14, CTNS, RNF128, GPR108, FES, PACSIN1, CDK19, MIER2, IQGAP3, NRM, C1QB, VAMP2, QKI, GRINA, OAF, MGAT1, BRPF3, NCKAP1L, PAPSS1, SULF2, P2RX1, PRRG2, SLC15A4, TMEM44, PRR12,
TCF25, MYO18A, U2AF2, EMC1, CCDC134, ZMIZ2, MEX3B, CTSA, FBRS, CHDH, RUVBL2, GMPR, BMP1, KCTD13, CSF1, MEIS3, FNBP4, PPT2, PRRC2A, GRAMD1A, IL1A, ASXL2, PHF12, ARRB1, SUGP2,
POU2F2, UBXN1, FLI1, MTDH, DDX3Y, KCNK12, NFAM1, YPEL3, GLG1, GPR35, ZSWIM8, UCKL1, SEMA4C, PITPNM1, PRKCB, AFTPH, PDE3B, RPS6KA1, SIDT2, PSAP, ABCG1, TLR7, SPEG, CTNND1, BRD4,
CRYBB1, LPCAT3, FBXL20, PRPF3, TBC1D16, TBC1D17, NAGA, LRP1, ANKRD16, ACTR1B, TESK1, FMNL1, MYO18B, SYVN1, TP53, TTYH3, PLXNB2, PLEKHM2, SLC27A4, GMIP, SMC2, PON2, THADA, PARVG, NUCB1,
SERPINE2, JUP, TMEM184B, ARMC5, TBXAS1, CAMK1, ARHGAP33, PLEKHA2, SLC29A1, TMEM259, OSBPL7, ULK3, PLD1, GLUL, GGNBP1, TAOK2, NFAT5, MFAP3, MBD6, CLN3, IGF1R, ZDHHC8, NLRX1, LMAN2L, GPR157,
SFSWAP, SLC37A2, OXCT1, ATP6AP1, HELZ, MAP3K3, GDE1, GPR137B, UGT1A9, MIIP, TRAPPC9, FCHSD1, APBA1, SNX32, SIPA1, SNRNP70, DDX39B, TSPAN33, SH2D3C, ARID2, RPL39, EVA1B, PYROXD2, GPR107, CD72,
CD151, MAZ, SLC12A2, ITGAX, CD48, MBOAT7, B4GALNT1, NCLN, NCKAP5L, SLC3A2, SLC39A3, ARHGAP4, UBN2, TPCN1, INSL3, EIF2S2, RAB11B, SF3B1, SH2B1, ITGA9, BAIAP2L2, DMRTB1, CTSL, IRF2BPL, NXF1,
SLC2A8, GALNT10, ARID1A, UBR4, UGT1A1, JAK3, SV2A, WDR13, FAM110A, TRIP6, SLC12A9, VPS51, GBA2, SNAPC4, PCDHGA1, SAFB2, H1-0, PPFIA4, ATP1A1, PPP1R9A, CD53, SLC35H1, IER3, HTRA2, NAB2,
LTC4S, ANKS3, AGPAT3, NACC1, PCGF2, NEURL4, CTSF, TAF8, FADS1, SRPK3, ABCA2, ROCK1, CASD1, ANKS6, ENTPD4, SLC4A2, CRLF2, CLK2, MGRN1, NPNT, CFH, RUSC1, MINK1, GPR34, PIGT,
PLD3, DYNC1H1, TPRA1, GRN, OS9, ZNF445, SCAMP5, ARHGAP25, ATAD1, SCOC, SLC38A9, VAV1
